microRNA set: Triml1
Species: Mus musculus
Database: miEAA, miRTarBase mature

microRNAs (3):
- mmu-miR-129-5p
- mmu-miR-375-3p
- mmu-miR-542-5p
